# dATP metabolic process

Organism: Mus musculus
Source: Gene Ontology annotations
Aspect: biological process
Evidence codes: ISO sequence orthology

The chemical reactions and pathways involving dATP, deoxyadenosine triphosphate (2'-deoxyadenosine 5'-triphosphate).

Genes annotated directly (3):
- Ak3 (adenylate kinase 3): involved in, ISO
- Guk1 (guanylate kinase 1): involved in, ISO
- Oga (O-GlcNAcase): involved in, ISO

Further genes annotated to more specific terms (3):
Ada, Adk, Samhd1

Identifier: GO:0046060
Synonyms: dATP metabolism
Parent terms: is a purine deoxyribonucleotide metabolic process; is a deoxyribonucleoside triphosphate metabolic process; is a purine deoxyribonucleoside triphosphate metabolic process
Child terms with annotated genes: dATP biosynthetic process (1); dATP catabolic process (2)
